Organism: Homo sapiens
Source: Harmonizome dataset GO Molecular Function Annotations 2015
Set type: molecular function

Genes (10):
- NRP1 (neuropilin 1)
- PLXNA4 (plexin A4)
- PLXNA1 (plexin A1)
- PLXNB3 (plexin B3)
- NRP2 (neuropilin 2)
- PLXNA3 (plexin A3)
- PLXND1 (plexin D1)
- PLXNB2 (plexin B2)
- PLXNA2 (plexin A2)
- PLXNB1 (plexin B1)

Gene set: semaphorin receptor activity
Combining with a semaphorin, and transmitting the signal from one side of the membrane to the other to initiate a change in cell activity. (Gene Ontology, GO_0017154)
Link: http://amigo.geneontology.org/amigo/term/GO:0017154
